# negative regulation of Wnt signaling pathway involved in heart development

Organism: Homo sapiens
Source: Gene Ontology annotations
Aspect: biological process
Evidence codes: IMP mutant phenotype

Any process that decreases the rate, frequency, or extent of the series of molecular signals initiated by binding of Wnt protein to a frizzled family receptor on the surface of the target cell, resulting a change in cell state that contributes to the progression of the heart over time.

Genes annotated directly (1):
- ALPK2 (alpha kinase 2): involved in, IMP PMID:29888752

Identifier: GO:0003308
Synonyms: negative regulation of Wnt receptor signaling pathway involved in heart development; negative regulation of Wnt receptor signalling pathway involved in heart development; negative regulation of Wnt-activated signaling pathway involved in heart development
Parent terms: is a negative regulation of Wnt signaling pathway; is a negative regulation of developmental process; is a negative regulation of multicellular organismal process
Regulates: negatively regulates Wnt signaling pathway involved in heart development
